microRNA set: Commd10
Species: Mus musculus
Database: miEAA, miRTarBase mature

microRNAs (3):
- mmu-miR-34b-5p
- mmu-miR-203-3p
- mmu-miR-1955-3p
